Organism: Bos taurus
Source: Gene Ontology annotations
Aspect: biological process
Evidence codes: IEA electronic annotation

Genes annotated directly (1):
- NUDT21 (nudix hydrolase 21): involved in, IEA

GO term: positive regulation of pro-B cell differentiation
Any process that activates or increases the frequency, rate or extent of pro-B cell differentiation.
Identifier: GO:2000975
Synonyms: positive regulation of pro-B lymphocyte differentiation
Parent terms: is a positive regulation of lymphoid progenitor cell differentiation; is a regulation of pro-B cell differentiation
Regulates: positively regulates pro-B cell differentiation
